GOBP_PARACRINE_SIGNALING
Mus musculus, MSigDB 2026.2.Mm, GO biological process

paracrine signaling

Exact source: GO:0038001

Members (6):
- Cd34 (CD34 antigen)
- Cgas (cyclic GMP-AMP synthase)
- Fgf2 (fibroblast growth factor 2)
- Pdgfb (platelet derived growth factor subunit B)
- Pgr (progesterone receptor)
- Tnfsf11 (tumor necrosis factor (ligand) superfamily, member 11)
